GO term: regulation of corticosterone secretion
Species: Bos taurus
Database: Gene Ontology annotations
Description: Any process that modulates the frequency, rate or extent of corticosterone secretion.
Identifier: GO:2000852
Parent terms: is a regulation of glucocorticoid secretion
Regulates: regulates corticosterone secretion
Aspect: biological process
Evidence codes: IEA electronic annotation

Genes annotated directly (1):
- CRHR1 (corticotropin releasing hormone receptor 1): involved in, IEA
